Organism: Saccharomyces cerevisiae S288C
Source: Alliance of Genome Resources disease annotations
Evidence codes: IEA electronic annotation

Associated genes (1):
- HSV2 (phosphatidylinositol-3,5-bisphosphate binding protein HSV2): implicated via orthology, IEA based on WDR45B (Hsa)

Further genes annotated to more specific terms (1):
- SEC31 (Sec31p)

Disease: spastic quadriplegic cerebral palsy
A spastic cerebral palsy that is characterized by non-progressive, variable spastic quadriparesis in multiple members of a family, in the absence of additional factors complicating pregnancy or birth, affecting all four limbs, and with difficulty with walking and talking.
Identifier: DOID:10970
Synonyms: inherited congenital spastic quadriplegia; inherited congenital spastic tetraplegia; quadriplegic infantile cerebral palsy; spastic quadriplegia; tetraplegic infantile cerebral palsy
Parent terms: is a spastic cerebral palsy
Child terms with annotated genes: Halperin-Birk syndrome (1)
